# autosomal dominant distal hereditary motor neuronopathy 12

Organism: Homo sapiens
Source: Rat Genome Database disease ontology annotations
Evidence codes: IAGP association of genotype and phenotype

An autosomal dominant distal hereditary motor neuronopathy that has material basis in heterozygous mutation in the REEP1 gene on 2p11.2.

Genes annotated directly (2):
- BICD2 (BICD cargo adaptor 2): IAGP from ClinVar PMID:24002164
- REEP1 (receptor accessory protein 1): IAGP from ClinVar; IAGP from OMIM; IAGP from ClinVar PMID:16826527; 2 more

Identifier: DOID:0111205
Synonyms: DHMN5B; DHMN VB; distal hereditary motor neuronopathy, Harding type VB; distal hereditary motor neuronopathy type 5B; distal hereditary motor neuronopathy type VB; distal hereditary motor neuropathy, Harding type VB
Parent terms: is a autosomal dominant distal hereditary motor neuronopathy
